TGBC11TKB
Homo sapiens, Harmonizome dataset CCLE Cell Line Gene Mutation Profiles

A immortal human stomach-derived cell line cell that has the characteristics: Japanese gastric cancer, lymph node metastated. (Cell Line Ontology, CLO_0050801)

Set type: cell line
Association: gene-cell line associations by mutation of gene in cell line
Measurement: gene mutation by hybrid capture sequencing

Genes (276):
PDK4, AKAP9, SIK3, HOXC11, AFDN, RGS22, RAD50, SP110, ADGRG4, RPTOR, RPL22, CNTN6, GRIA3, FIP1L1, RPS6KC1, EPHA1, PRKD3, RABEP1, RBBP8, DAXX, PRKCE, ITPR2, GSK3B, RIMS2, AAK1,
CACNA1F, LATS1, EIF4G1, PARP9, ATF1, FGF2, ADK, CTSS, ERC1, IGFBP5, TTK, TOP2A, NTRK3, PASK, PMS1, CBFB, EPHA7, MAP4K4, BCL11B, EPHA4, LMNB1, CREBBP, LATS2, TOP2B, MBIP,
STRADA, ROBO2, GATA2, NEK7, MYO3A, CDH2, TMEM123, KLK7, ATR, DIP2C, LRRC7, NFKBIA, AGAP2, ETV4, CARD14, ATM, EIF2AK3, IL1B, B3GALT6, PTPRU, NEXMIF, IKBKE, KMT2A, SACS, PRKCA,
GPR137, MAP3K13, DDX10, SOST, KRAS, CDK11B, CDKL3, NIN, ITGB8, LRP1, TAOK3, ERCC6, TTN, MAP4K2, PPP2CA, BRSK1, WLS, EXT1, MYH11, GOLGA5, FBN2, MET, CEP43, ERCC5, PTCH1,
BRD3, SPEN, IL21R, TLE1, MAF, KAT6A, NEK1, HIF1A, GRK4, NCAM1, CRTC1, AKAP12, CPAMD8, PIK3CA, AKAP6, POMK, PDIK1L, PIK3R1, PHF3, RBPJ, CARS1, HDLBP, VEGFC, MST1R, KAT6B,
GRIN2A, AURKC, ALK, FCRL4, ETV1, MEF2A, ILK, KNL1, LAMA1, NEK3, TRAF6, PGR, ARHGEF12, RAPGEF2, PDE4DIP, VRK2, HOXD10, PIK3C2G, NUP214, ATP13A5, ACVR2A, NR1H2, NUP153, MAP3K20, CYP1A2,
MAST3, CDK3, TP53, FOXO1, WNK4, PAPPA, MTMR11, MDM2, ARNT, LMTK2, ITGA5, PKHD1, NR2F1, TNKS2, DNMT3B, AMER1, TRIM37, TRPS1, EHBP1, GCNT2, PIP5K1B, TRPM6, HNF1A, MYO3B, STK31,
ITGB6, SERPINA12, RGL2, CCND2, HSPB8, MAGEB16, MNX1, POU5F1B, CYLD, TGFBR2, MYLK, ESR1, OLIG2, ZBTB16, CCDC170, MYH1, PCM1, MECOM, NOTCH1, TLK1, LRGUK, PLCG2, RNASEL, GLYAT, HAPLN1,
GLYATL2, CHRNA5, FN1, PREX2, TRIM42, ABI1, MYO18B, MAP3K21, APC, PLK2, MSH3, OBSCN, GTSE1, CYP27B1, SRPK1, KMT2C, DAPK1, RBL2, TMEM200A, DOCK3, EIF4A2, COL3A1, BTRC, ATIC, SETDB1,
XPO4, CNTN1, WNT1, NCOA1, KALRN, FBXW7, MAP3K7, CLTCL1, TET2, NUAK1, FLI1, ARHGAP29, ADAM28, BRD2, CACNB2, NRBP1, ATP10A, DPYD, GLI2, FLT4, CSNK1G1, CDK7, ALPK3, PTEN, STAT5A,
TAF1, SMURF2, TLR3, CASP7, HDAC2, WIF1, IL1R1, NPR1, BMPR1A, MAPKAPK3, GPR119, TIE1, TNFAIP3, URB2, NPAT, GLI3, NIPBL, TNN, CTNNB1, CHD8, TWF1, EIF2AK4, TNFSF10, GPR183, RIPK3,
BAK1
